regulation of cell adhesion
Arabidopsis thaliana, Gene Ontology annotations

Any process that modulates the frequency, rate or extent of attachment of a cell to another cell or to the extracellular matrix.

Identifier: GO:0030155
Parent terms: is a regulation of cellular process
Regulates: regulates cell adhesion
Aspect: biological process
Evidence codes: IBA biological aspect of ancestor; IMP mutant phenotype

Genes annotated directly (2):
- AT5G01160 (RING/U-box superfamily protein): involved in, IBA
- ER: acts upstream of or within, IMP PMID:16007076
